leukocyte tethering or rolling
Homo sapiens, Harmonizome dataset GO Biological Process Annotations 2025

Transient adhesive interactions between leukocytes and endothelial cells lining blood vessels. Carbohydrates on circulating leukocytes bind selectins on the vessel wall causing the leukocytes to slow down and roll along the inner surface of the vessel wall. During this rolling motion, transitory bonds are formed and broken between selectins and their ligands. Typically the first step in cellular extravasation (the movement of leukocytes out of the circulatory system, towards the site of tissue damage or infection). (Gene Ontology, GO_0050901)

Link: http://amigo.geneontology.org/amigo/term/GO:0050901
Set type: biological process
Association: gene-biological process associations from curated gene annotations
Measurement: association by literature curation

Genes (18):
- ITGA4 (integrin subunit alpha 4)
- JAM2 (junctional adhesion molecule 2)
- PPP1R9B (protein phosphatase 1 regulatory subunit 9B)
- PODXL2 (podocalyxin like 2)
- GOLPH3 (golgi phosphoprotein 3)
- SELENOP (selenoprotein P)
- SELL (selectin L)
- ITGB1 (integrin subunit beta 1)
- ITGB7 (integrin subunit beta 7)
- SELE (selectin E)
- CX3CR1 (C-X3-C motif chemokine receptor 1)
- MADCAM1 (mucosal vascular addressin cell adhesion molecule 1)
- ADD2 (adducin 2)
- ROCK1 (Rho associated coiled-coil containing protein kinase 1)
- TNF (tumor necrosis factor)
- GCNT1 (glucosaminyl (N-acetyl) transferase 1)
- SELPLG (selectin P ligand)
- VCAM1 (vascular cell adhesion molecule 1)
